Structure: eye (part 6 of 6)
Species: Danio rerio
Database: Alliance of Genome Resources curated wild-type expression
Description: Cavitated compound organ that consists of the neural retina, lens, cornea and iris and is the sensory apparatus of the visual system.
Identifier: ZFA:0000107
Synonyms: eyes
Parent terms: is a anatomical entity; is a cavitated compound organ; part of head; part of visual system
Child terms with annotated genes: corneal primordium (3); optic furrow (43); sclera (1); anterior segment eye (697); posterior segment eye (2293); ventral canal eye (1)
Aspect: zebrafish anatomy
Further genes annotated only to more specific terms: 1736

Genes expressed here, continued:
- siae: (Adult, RT-PCR) PMID:28922741
- siah1: (Hatching:Long-pec, RNA in situ) PMID:31189662; (Pharyngula:Prim-5, RNA in situ) PMID:31189662; 1 more
- siah2l: (Hatching:Long-pec, RNA in situ) PMID:12915316; (Hatching:Long-pec, RNA in situ) PMID:31189662; 2 more
- sinhcaf: (Adult, RT-PCR) PMID:35532311
- six2a (SIX homeobox 2a): (Hatching:Long-pec, RNA in situ) PMID:18305125; (Pharyngula:Prim-5, RNA in situ) PMID:18305125; 3 more
- six3a: (Adult, RT-PCR) PMID:15533792
- six3b: (Pharyngula:Prim-5, RNA in situ) PMID:21915332; (Pharyngula:Prim-5, RNA in situ) PMID:29289755; 4 more
- six6a: (Larval:Day 4, RT-PCR) PMID:30765521
- six6b: (Larval:Day 5, RT-PCR) PMID:34613771; (Larval:Day 5, RT-PCR) PMID:30765521; 1 more
- six7: (Hatching:Long-pec, RNA in situ) PMID:29544468; (Adult, RT-PCR) PMID:26180064; 2 more
- skp2: (Pharyngula:Prim-15, RNA in situ); (Pharyngula:Prim-25, RNA in situ)
- slbp: (Larval:Protruding-mouth, RNA in situ) PMID:30695021; (Pharyngula:High-pec, RNA in situ); 3 more
- slc12a1: (Adult, RT-PCR) PMID:27453477
- slc12a10.1: (Adult, RT-PCR) PMID:19279294
- slc12a10.2: (Adult, RT-PCR) PMID:19279294
- slc12a10.3: (Adult, RT-PCR) PMID:19279294
- slc12a2: (Larval:Day 5, RNA in situ)
- slc12a3: (Adult, RT-PCR) PMID:19279294
- slc12a4: (Adult, RT-PCR) PMID:27453477
- slc12a5b: (Adult, RT-PCR) PMID:27453477
- slc13a1: (Adult, RT-PCR) PMID:18544660
- slc15a2: (Adult, RT-PCR) PMID:16317081
- slc15a4: (Hatching:Long-pec, RNA in situ); (Pharyngula:High-pec, RNA in situ)
- slc16a2: (Pharyngula:Prim-5, RNA in situ) PMID:23161551
- slc19a1: (Juvenile:Days 30-44, RT-PCR) PMID:38324257
- slc1a2b: (Larval:Protruding-mouth, RNA in situ) PMID:30995231
- slc1a3b: (Larval:Day 4, RNA in situ) PMID:39608569
- slc22a13a: (Adult, RT-PCR) PMID:27519738
- slc22a16: (Adult, RT-PCR) PMID:27519738
- slc22a2: (Adult, RT-PCR) PMID:27519738
- slc22a21 (solute carrier family 22 member 21): (Adult, RT-PCR) PMID:25746775
- slc22a3: (Adult, RT-PCR) PMID:27519738
- slc22a4: (Adult, RT-PCR) PMID:27519738
- slc22a5: (Adult, RT-PCR) PMID:27519738
- slc22a6l: (Adult, RT-PCR) PMID:27519738
- slc22a7a: (Adult, RT-PCR) PMID:27519738
- slc22a7b.1: (Adult, RT-PCR) PMID:27519738
- slc22a7b.2: (Adult, RT-PCR) PMID:27519738
- slc22a7b.3: (Adult, RT-PCR) PMID:27519738
- slc22a7b.4: (Adult, RT-PCR) PMID:27519738
- slc25a14: (Adult, RT-PCR) PMID:21464954
- slc25a27: (Adult, RT-PCR) PMID:21464954
- slc25a3b: (Larval:Day 5, RNA in situ)
- slc25a46: (Pharyngula:Prim-5, RNA in situ) PMID:27543974; (Hatching:Long-pec, RNA in situ) PMID:27543974; 1 more
- slc25a5: (Adult, RT-PCR) PMID:21281742; (Adult, cDNA clone) PMID:16379021
- slc29a1a: (Pharyngula:Prim-15, RNA in situ); (Pharyngula:Prim-25, RNA in situ)
- slc2a10: (Adult, RT-PCR) PMID:21553381
- slc2a12: (Adult, RT-PCR) PMID:25326603
- slc2a1a (solute carrier family 2 member 1a): (Larval:Protruding-mouth, RT-PCR) PMID:32984302; (Larval:Day 6, RT-PCR) PMID:32984302
- slc2a2: (Pharyngula:Prim-5, RNA in situ) PMID:25294126; (Adult, RT-PCR) PMID:19776250
- slc2a8: (Pharyngula:High-pec, RNA in situ); (Hatching:Long-pec, RNA in situ); 2 more
- slc39a1: (Adult, RT-PCR) PMID:15683366
- slc39a7: (Adult, RT-PCR) PMID:22912764
- slc39a8: (Larval:Day 5, RNA in situ) PMID:30301978
- slc43a1a: (Pharyngula:Prim-25, RNA in situ); (Pharyngula:Prim-15, RNA in situ)
- slc46a1: (Juvenile:Days 30-44, RT-PCR) PMID:38324257
- slc47a1: (Adult, RT-PCR) PMID:27357367
- slc47a2.1: (Adult, RT-PCR) PMID:27357367
- slc47a3: (Adult, RT-PCR) PMID:27357367
- slc47a4: (Adult, RT-PCR) PMID:27357367
- slc47a5: (Adult, RT-PCR) PMID:27357367
- slc4a10a: (Adult, RT-PCR) PMID:21123736
- slc4a11: (Adult, RT-PCR) PMID:21123736
- slc4a1a: (Adult, RT-PCR) PMID:21123736
- slc4a1b: (Adult, RT-PCR) PMID:21123736
- slc4a2a: (Adult, RT-PCR) PMID:21123736
- slc4a2b: (Adult, RT-PCR) PMID:21123736
- slc4a4a: (Adult, RT-PCR) PMID:21123736; (Adult, RT-PCR) PMID:19625604
- slc4a4b: (Adult, RT-PCR) PMID:21123736
- slc5a12: (Larval:Protruding-mouth, RNA in situ) PMID:17255103; (Larval:Day 5, RNA in situ) PMID:17255103
- slc5a8l: (Larval:Day 5, RNA in situ) PMID:17255103; (Larval:Protruding-mouth, RNA in situ) PMID:17255103
- slc6a1a: (Adult, RT-PCR) PMID:27453477
- slc6a1b (solute carrier family 6 member 1b): (Adult, RT-PCR) PMID:27453477
- slc6a8: (Adult, RT-PCR) PMID:20409172
- slc7a1a: (Pharyngula:Prim-5, RNA in situ) PMID:32980952; (Larval:Protruding-mouth, RNA in situ) PMID:32980952
- slc7a6os: (Adult, RT-PCR) PMID:25803583
- slc8a1b: (Adult, RT-PCR) PMID:17915033
- slc8a2b: (Adult, RT-PCR) PMID:17915033
- slc8a3: (Adult, RT-PCR) PMID:17915033
- slc8a4a: (Adult, RT-PCR) PMID:17915033; (Adult, RT-PCR) PMID:18971388
- slc8a4b: (Adult, RT-PCR) PMID:17915033
- slc9a8: (Adult, RT-PCR) PMID:17913841
- slit2: (Hatching:Pec-fin, RNA in situ) PMID:30695021
- slx4ip (SLX4 interacting protein): (Pharyngula:High-pec, RNA in situ); (Hatching:Long-pec, RNA in situ)
- smad1: (Pharyngula:Prim-5, RNA in situ) PMID:23847306
- smad2 (SMAD family member 2): (Pharyngula:Prim-5, RNA in situ) PMID:29522173
- smad3b: (Pharyngula:Prim-5, RNA in situ) PMID:29522173
- smad4a: (Adult, RT-PCR) PMID:27477184
- smad5: (Pharyngula:Prim-5, RNA in situ) PMID:23847306
- smad7: (Pharyngula:Prim-5, RNA in situ) PMID:23847306
- smad9: (Pharyngula:Prim-5, RNA in situ) PMID:23847306
- smc1al: (Larval:Day 5, RNA in situ) PMID:19723591
- smc2 (structural maintenance of chromosomes 2): (Hatching:Long-pec, RNA in situ) PMID:34572426; (Pharyngula:Prim-5, RNA in situ) PMID:34572426
- smc3: (Larval:Day 5, RNA in situ) PMID:19723591
- smim20: (Adult, RT-PCR) PMID:32208925
- smn1: (Pharyngula:Prim-5, RNA in situ) PMID:32218991; (Larval:Protruding-mouth, RNA in situ) PMID:32218991
- smox: (Larval:Protruding-mouth, RNA in situ); (Hatching:Long-pec, RNA in situ); 2 more
- smyd3: (Adult, RT-PCR) PMID:21887258
- smyd5 (SMYD family member 5): (Adult, RT-PCR) PMID:27377701; (Hatching:Long-pec, RNA in situ) PMID:27377701; 2 more
- snai1a: (Pharyngula:Prim-5, RNA in situ) PMID:8306883
- snap25b: (Hatching:Long-pec, RNA in situ) PMID:27902705; (Larval:Protruding-mouth, RNA in situ) PMID:27902705
- snapc4: (Pharyngula:Prim-5, RNA in situ) PMID:22496837; (Larval:Day 4, RNA in situ) PMID:22496837; 2 more
- sncb: (Adult, RT-PCR) PMID:19235732
- sncgb: (Adult, RT-PCR) PMID:19235732
- snpha: (Larval:Protruding-mouth, RT-PCR) PMID:31481398
- snphb: (Larval:Protruding-mouth, RT-PCR) PMID:31481398
- snx17: (Larval:Protruding-mouth, RNA in situ) PMID:22213104
- snx5: (Pharyngula:Prim-15, RNA in situ); (Pharyngula:Prim-25, RNA in situ)
- soat1: (Adult, RT-PCR) PMID:27936201
- socs1a: (Adult, RT-PCR) PMID:21421851
- socs3a: (Juvenile:Days 30-44, RT-PCR) PMID:21379331; (Hatching:Long-pec, immunohistochemistry) PMID:23300608; 1 more
- socs3b: (Juvenile:Days 30-44, RT-PCR) PMID:21379331
- socs9: (Larval:Protruding-mouth, RNA in situ) PMID:39334830
- sod1: (Juvenile:Days 30-44, RT-PCR) PMID:33049273
- sod2: (Larval:Day 5, RT-PCR) PMID:36428971; (Juvenile:Days 30-44, RT-PCR) PMID:36428971; 2 more
- sod3a: (Adult, RT-PCR) PMID:33476796
- sod3b: (Adult, RT-PCR) PMID:33476796
- sorbs3: (Pharyngula:Prim-15, RNA in situ) PMID:24004948
- soul4: (Pharyngula:Prim-5, RNA in situ) PMID:21440679
- sox11a: (Larval:Protruding-mouth, RNA in situ) PMID:10741422
- sox11b: (Hatching:Long-pec, RNA in situ) PMID:10741422; (Larval:Protruding-mouth, RNA in situ) PMID:10741422
- sox2: (Hatching:Long-pec, RNA in situ); (Hatching:Long-pec, RNA in situ) PMID:25249466; 5 more
- sox21b: (Larval:Day 5, RT-PCR) PMID:33570754; (Larval:Protruding-mouth, RT-PCR) PMID:33570754
- sox2ot: (Pharyngula:Prim-5, RNA in situ) PMID:19767420
- sox3: (Pharyngula:High-pec, RNA in situ); (Hatching:Long-pec, RNA in situ)
- sox9a: (Adult, RT-PCR) PMID:15818483; (Adult, RT-PCR) PMID:18590525
- sox9b: (Hatching:Long-pec, RT-PCR) PMID:32866532; (Pharyngula:Prim-5, RNA in situ) PMID:20014404; 1 more
- spast: (Hatching:Long-pec, RNA in situ) PMID:39334479; (Larval:Protruding-mouth, RNA in situ) PMID:39334479; 1 more
- spata2: (Adult, RT-PCR) PMID:17486545
- sphk2: (Adult, RT-PCR) PMID:23229546
- spon1a: (Adult, RT-PCR) PMID:22768035
- spon1b: (Adult, RT-PCR) PMID:22768035
- spry2: (Pharyngula:Prim-5, RNA in situ) PMID:19500562
- spry4: (Pharyngula:Prim-25, RNA in situ); (Pharyngula:High-pec, RNA in situ); 2 more
- sptan1: (Pharyngula:Prim-25, RNA in situ) PMID:17331725; (Larval:Protruding-mouth, RNA in situ) PMID:17331725
- srrm3: (Larval:Days 14-20, RT-PCR) PMID:35858306; (Larval:Days 7-13, RT-PCR) PMID:35858306; 3 more
- srrm4: (Larval:Day 5, RT-PCR) PMID:35858306; (Hatching:Long-pec, RT-PCR) PMID:35858306; 4 more
- srsf5a: (Pharyngula:Prim-5, RNA in situ) PMID:28934490; (Larval:Protruding-mouth, RNA in situ) PMID:28934490
- ssb: (Larval:Day 5, RNA in situ); (Pharyngula:Prim-25, RNA in situ); 2 more
- ssbp3b (single stranded DNA binding protein 3b): (Pharyngula:Prim-5, RNA in situ) PMID:21056553
- ssrp1a (structure specific recognition protein 1a): (Larval:Protruding-mouth, RNA in situ) PMID:23515471; (Hatching:Long-pec, RNA in situ) PMID:23515471; 1 more
- st3gal2: (Adult, RT-PCR) PMID:25534026
- st3gal3b: (Adult, RT-PCR) PMID:25534026
- st3gal4: (Adult, RT-PCR) PMID:25534026
- st3gal5: (Adult, RT-PCR) PMID:25534026
- st3gal7 (ST3 beta-galactoside alpha-2,3-sialyltransferase 7): (Adult, RT-PCR) PMID:25534026
- st8sia2: (Adult, RT-PCR) PMID:17462622
- st8sia4: (Hatching:Long-pec, RNA in situ) PMID:18642128; (Adult, RT-PCR) PMID:17462622
- stam: (Hatching:Long-pec, RNA in situ); (Pharyngula:Prim-25, RNA in situ); 2 more
- stat1b: (Larval:Protruding-mouth, RT-PCR) PMID:33570754; (Larval:Day 5, RT-PCR) PMID:33570754
- stat3: (Hatching:Long-pec, immunohistochemistry) PMID:23300608
- stc2a: (Adult, RT-PCR) PMID:41573204
- stim1a: (Adult, RT-PCR) PMID:30889933
- stim1b: (Adult, RT-PCR) PMID:30889933
- stim2a: (Adult, RT-PCR) PMID:30889933
- stim2b: (Adult, RT-PCR) PMID:30889933
- stmn1a: (Pharyngula:Prim-15, RNA in situ); (Pharyngula:Prim-25, RNA in situ)
- stra6: (Larval:Protruding-mouth, RNA in situ) PMID:18316031; (Larval:Day 4, RNA in situ) PMID:18316031
- sulf1: (Hatching:Long-pec, RNA in situ) PMID:23959107; (Pharyngula:Prim-5, RNA in situ) PMID:20981828; 1 more
- sumo1: (Pharyngula:Prim-5, RNA in situ) PMID:19704416; (Hatching:Long-pec, RNA in situ) PMID:19704416
- sumo2b (small ubiquitin like modifier 2b): (Pharyngula:Prim-5, RNA in situ) PMID:19704416; (Hatching:Long-pec, RNA in situ) PMID:19704416
- sumo3a: (Hatching:Long-pec, RNA in situ) PMID:19704416; (Pharyngula:Prim-5, RNA in situ) PMID:19704416
- suv39h1a: (Adult, RT-PCR) PMID:16980612
- suz12a: (Adult, RT-PCR) PMID:29985950
- suz12b: (Adult, RT-PCR) PMID:29985950
- syne2a: (Larval:Protruding-mouth, RNA in situ) PMID:17785424; (Hatching:Long-pec, RNA in situ) PMID:17785424
- syt1a: (Adult, RT-PCR) PMID:34468021
- syt2a: (Adult, RT-PCR) PMID:34468021
- syt2b: (Adult, RT-PCR) PMID:34468021
- syt5a: (Adult, RT-PCR) PMID:34468021
- syt5b (synaptotagmin Vb): (Adult, RT-PCR) PMID:34468021
- syt7a: (Adult, RT-PCR) PMID:34468021
- syt7b: (Adult, RT-PCR) PMID:34468021
- tac1: (Adult, RT-PCR) PMID:22430310
- tac3a: (Adult, RT-PCR) PMID:22430310
- tafazzin: (Adult, RT-PCR) PMID:29494608; (Pharyngula:Prim-15, RNA in situ) PMID:16794186
- tardbpb: (Adult, western) PMID:23427147; (Larval:Day 6, RNA in situ) PMID:17984093
- tars2 (threonyl-tRNA synthetase 2, mitochondrial): (Adult, RT-PCR) PMID:37454282
- tax1bp3: (Hatching:Long-pec, RNA in situ) PMID:17394599
- tbc1d10aa: (Hatching:Long-pec, RNA in situ) PMID:34843939; (Pharyngula:Prim-5, RNA in situ) PMID:34843939
- tbc1d10ab: (Pharyngula:Prim-5, RNA in situ) PMID:34843939
- tbc1d10b: (Pharyngula:Prim-5, RNA in situ) PMID:34843939
- tbc1d10c: (Pharyngula:Prim-5, RNA in situ) PMID:34843939; (Hatching:Long-pec, RNA in situ) PMID:34843939
- tbl3 (transducin beta like 3): (Hatching:Long-pec, RNA in situ) PMID:22659140; (Pharyngula:High-pec, RNA in situ) PMID:22659140; 1 more
- tbp: (Adult, RT-PCR) PMID:17492136
- tbx2a: (Pharyngula:Prim-5, RNA in situ) PMID:31488564
- tbx2b (T-box transcription factor 2b): (Pharyngula:Prim-5, RNA in situ) PMID:31488564; (Pharyngula:Prim-5, RNA in situ) PMID:23667590; 6 more
- tbx3a: (Pharyngula:Prim-5, RNA in situ) PMID:31488564
- tbx5a: (Larval:Protruding-mouth, RNA in situ) PMID:17640525; (Larval:Protruding-mouth, RNA in situ) PMID:19925885; 14 more
- tbx5b: (Hatching:Pec-fin, RNA in situ) PMID:19925885; (Pharyngula:Prim-25, RNA in situ) PMID:19925885; 7 more
- tcf7l2: (Adult, RT-PCR) PMID:31829936
- tdh: (Pharyngula:High-pec, RNA in situ); (Hatching:Long-pec, RNA in situ); 2 more
- tefa: (Hatching:Long-pec, RNA in situ) PMID:20854132; (Adult, RT-PCR) PMID:9434145
- tert: (Juvenile:Days 45-89, RT-PCR) PMID:21347393; (Hatching:Long-pec, RT-PCR) PMID:29506241; 3 more
- tet1: (Hatching:Long-pec, RNA in situ) PMID:28926578; (Larval:Protruding-mouth, RNA in situ) PMID:28926578
- tet2: (Pharyngula:Prim-5, RNA in situ) PMID:28926578
- tet3: (Pharyngula:Prim-5, RNA in situ) PMID:28926578
- tfap2c: (Hatching:Long-pec, RNA in situ) PMID:17258188
- tfb2m: (Pharyngula:Prim-25, RNA in situ); (Pharyngula:Prim-15, RNA in situ)
- tfec: (Larval:Protruding-mouth, RNA in situ) PMID:21932325; (Hatching:Long-pec, RNA in situ) PMID:21932325; 2 more
- tfg: (Hatching:Long-pec, RNA in situ) PMID:35986567; (Pharyngula:Prim-5, RNA in situ) PMID:35986567; 1 more
- tfpi2: (Adult, RT-PCR) PMID:23796905
- tgds: (Adult, RT-PCR) PMID:41159851
- tgfb1a: (Larval:Day 5, RT-PCR) PMID:30273602
- tgfb2: (Larval:Day 5, RT-PCR) PMID:30273602; (Pharyngula:Prim-5, RNA in situ) PMID:32555736
- tgfb3: (Larval:Day 5, RT-PCR) PMID:30273602
- tgfbr1a: (Hatching:Long-pec, RNA in situ) PMID:17911384; (Pharyngula:Prim-5, RNA in situ) PMID:17911384
- tgfbr1b: (Hatching:Long-pec, RNA in situ) PMID:17911384; (Pharyngula:Prim-5, RNA in situ) PMID:17911384
- th: (Pharyngula:Prim-15, immunohistochemistry) PMID:23707737; (Adult, RT-PCR) PMID:19603179
- th2: (Adult, RT-PCR) PMID:19603179
- thoc1: (Larval:Protruding-mouth, RNA in situ) PMID:32848183; (Pharyngula:Prim-5, RNA in situ) PMID:32848183; 1 more
- thraa: (Adult, RT-PCR) PMID:27580812
- thrab: (Hatching:Long-pec, RNA in situ) PMID:26802880; (Adult, western) PMID:26802880
- thrb: (Adult, RT-PCR) PMID:27580812
- thy1 (Thy-1 cell surface antigen): (Juvenile:Days 30-44, RT-PCR) PMID:21379331
- ticam1 (TIR domain containing adaptor molecule 1): (Adult, RT-PCR) PMID:18390719
- timcc: (Pharyngula:Prim-15, RNA in situ); (Pharyngula:Prim-25, RNA in situ)
- timm10: (Pharyngula:Prim-25, RNA in situ); (Pharyngula:Prim-15, RNA in situ)
- tipin: (Pharyngula:Prim-15, RNA in situ); (Pharyngula:Prim-25, RNA in situ)
- tjp2a: (Juvenile:Days 45-89, RT-PCR) PMID:36737489; (Adult, RT-PCR) PMID:36737489; 2 more
- tjp2b: (Larval:Day 4, RT-PCR) PMID:36737489; (Adult, RT-PCR) PMID:36737489; 2 more
- tjp3: (Hatching:Long-pec, RNA in situ); (Pharyngula:High-pec, RNA in situ)
- tktb: (Hatching:Long-pec, RNA in situ); (Pharyngula:Prim-15, RNA in situ); 2 more
- tle3b: (Pharyngula:High-pec, RNA in situ); (Pharyngula:Prim-25, RNA in situ); 2 more
- tlr9: (Larval:Protruding-mouth, RT-PCR) PMID:33570754; (Larval:Day 5, RT-PCR) PMID:33570754
- tm9sf1: (Adult, RT-PCR) PMID:20820770
- tm9sf2 (transmembrane 9 superfamily member 2): (Adult, RT-PCR) PMID:20820770
- tm9sf3: (Adult, RT-PCR) PMID:20820770
- tm9sf4: (Adult, RT-PCR) PMID:20820770
- tm9sf5 (transmembrane 9 superfamily protein member 5): (Adult, RT-PCR) PMID:20820770
- tma7 (translation machinery associated 7 homolog): (Pharyngula:Prim-15, RNA in situ); (Pharyngula:Prim-25, RNA in situ)
- tmem18: (Adult, RT-PCR) PMID:33086065
- tmem216 (transmembrane protein 216): (Adult, RT-PCR) PMID:32687549
- tmem218: (Adult, RT-PCR) PMID:35137054
- tmem230a: (Adult, RT-PCR) PMID:28542953
- tmem237a: (Larval:Day 5, RT-PCR) PMID:32293666; (Hatching:Long-pec, RNA in situ) PMID:22152675; 2 more
- tmem237b (transmembrane protein 237b): (Hatching:Long-pec, RNA in situ) PMID:22152675; (Larval:Day 5, RT-PCR) PMID:32293666; 1 more
- tmem39b: (Adult, RT-PCR) PMID:36232766
- tmem43: (Adult, RT-PCR) PMID:36076925
- tmtops2a: (Adult, expression assay) PMID:26450929
- tmtops2b: (Adult, expression assay) PMID:26450929
- tmtops3a: (Adult, expression assay) PMID:26450929
- tmtops3b: (Adult, expression assay) PMID:26450929
- tmtopsa: (Adult, expression assay) PMID:26450929
- tmtopsb: (Adult, expression assay) PMID:26450929
- tnfa: (Juvenile:Days 30-44, RT-PCR) PMID:31998714; (Juvenile:Days 30-44, RT-PCR) PMID:33049273; 2 more
- tnfrsf1a: (Pharyngula:Prim-5, RNA in situ) PMID:22956347; (Hatching:Pec-fin, RNA in situ) PMID:22956347
- tnfrsf1b: (Hatching:Pec-fin, RNA in situ) PMID:22956347
- tomm40l: (Pharyngula:High-pec, RNA in situ); (Hatching:Long-pec, RNA in situ); 2 more
- top2a: (Hatching:Long-pec, RT-PCR) PMID:22111588; (Larval:Protruding-mouth, RT-PCR) PMID:22111588; 2 more
- top2b: (Hatching:Long-pec, RT-PCR) PMID:22111588; (Larval:Day 5, RT-PCR) PMID:22111588; 3 more
- tp53: (Hatching:Long-pec, RNA in situ) PMID:18287205; (Hatching:Long-pec, RNA in situ) PMID:31492028; 7 more
- tp73: (Adult, RT-PCR) PMID:15541366
- tpst1 (tyrosylprotein sulfotransferase 1): (Pharyngula:Prim-15, RNA in situ); (Pharyngula:Prim-25, RNA in situ)
- tpt1: (Adult, cDNA clone) PMID:16379021
- trim46a: (Pharyngula:Prim-5, RNA in situ) PMID:33717417
- trim69: (Pharyngula:Prim-5, RNA in situ) PMID:27050765; (Pharyngula:Prim-5, RNA in situ) PMID:27031046
- trmt61a: (Pharyngula:Prim-15, RNA in situ); (Pharyngula:Prim-25, RNA in situ)
- trpa1b: (Adult, RT-PCR) PMID:39587668
- trpv1: (Adult, RT-PCR) PMID:23943873
- trpv4: (Larval:Days 7-13, immunohistochemistry) PMID:22298338; (Larval:Days 7-13, RT-PCR) PMID:22298338; 8 more
- trpv6: (Adult, RT-PCR) PMID:23943873
- tsc2: (Pharyngula:Prim-15, RNA in situ) PMID:20959633; (Larval:Protruding-mouth, RNA in situ) PMID:20959633
- tsga10 (testis specific, 10): (Hatching:Long-pec, RNA in situ) PMID:32149372; (Juvenile:Days 45-89, RNA in situ) PMID:32149372; 2 more
- tshz1: (Larval:Protruding-mouth, RNA in situ) PMID:17035100; (Hatching:Long-pec, RNA in situ) PMID:17035100
- tshz2: (Hatching:Long-pec, RNA in situ) PMID:23559552; (Pharyngula:Prim-5, RNA in situ) PMID:23559552
- tspan36: (Adult, RT-PCR) PMID:24734316
- tspan3a: (Adult, RT-PCR) PMID:24734316
- tspan3b: (Adult, RT-PCR) PMID:24734316
- tspo: (Adult, RT-PCR) PMID:19723704
- ttpa: (Pharyngula:Prim-5, RNA in situ) PMID:23077608
- tuba1b: (Larval:Protruding-mouth, RNA in situ); (Larval:Day 5, RNA in situ); 1 more
- tubb4ba (tubulin, beta 4B class IVba): (Pharyngula:Prim-25, RNA in situ); (Pharyngula:High-pec, RNA in situ); 2 more
- tulp3: (Adult, RT-PCR) PMID:35397207
- tyrp1a: (Larval:Day 4, RT-PCR) PMID:35563172; (Hatching:Long-pec, RNA in situ) PMID:19659755; 2 more
- tyrp1b: (Adult, RT-PCR) PMID:19659755; (Hatching:Long-pec, RNA in situ) PMID:19659755; 2 more
- uba2: (Hatching:Long-pec, RNA in situ) PMID:34040189; (Larval:Day 5, RNA in situ) PMID:34040189; 3 more
- ube2ib (ubiquitin-conjugating enzyme E2Ib): (Hatching:Long-pec, RNA in situ) PMID:19704416; (Pharyngula:Prim-5, RNA in situ) PMID:19704416
- ube2m: (Pharyngula:Prim-25, RNA in situ)
- ube3d: (Pharyngula:Prim-5, RNA in situ) PMID:32200270
- ucn1: (Larval:Day 5, RNA in situ); (Larval:Protruding-mouth, RNA in situ); 1 more
- ucp1: (Adult, RT-PCR) PMID:21464954
- ucp2: (Adult, RT-PCR) PMID:21464954
- ucp3 (uncoupling protein 3): (Adult, RT-PCR) PMID:21464954
- ugt1b1: (Adult, RT-PCR) PMID:24728488
- ugt2a3: (Adult, RT-PCR) PMID:24728488
- ugt2a5: (Adult, RT-PCR) PMID:24728488
- ugt2b5 (UDP glucuronosyltransferase 2 family, polypeptide B5): (Adult, RT-PCR) PMID:24728488
- ugt5a1: (Adult, RT-PCR) PMID:24728488
- ugt5a2: (Adult, RT-PCR) PMID:24728488
- ugt5a5 (UDP glucuronosyltransferase 5 family, polypeptide A5): (Adult, RT-PCR) PMID:24728488
- ugt5b2: (Adult, RT-PCR) PMID:24728488
- ugt5b4: (Adult, RT-PCR) PMID:24728488
- ugt5c2: (Adult, RT-PCR) PMID:24728488
- ugt5c3: (Adult, RT-PCR) PMID:24728488
- ugt5e1: (Adult, RT-PCR) PMID:24728488
- ugt5g2: (Adult, RT-PCR) PMID:24728488
- uhrf1: (Pharyngula:Prim-5, RNA in situ) PMID:33465110; (Adult, RT-PCR) PMID:17242348
- unc119a2: (Adult, RT-PCR) PMID:34155518
- unc5a: (Pharyngula:Prim-5, RNA in situ) PMID:23806443
- unc5b: (Pharyngula:Prim-5, RNA in situ) PMID:23806443
- uqcrb (ubiquinol-cytochrome c reductase binding protein): (Pharyngula:Prim-25, RNA in situ); (Pharyngula:Prim-15, RNA in situ)
- urp2: (Adult, RT-PCR) PMID:36736605
- usb1 (U6 snRNA biogenesis 1): (Adult, RT-PCR) PMID:26522474
- ush2a: (Adult, western) PMID:30242501
- usp39: (Pharyngula:Prim-25, RNA in situ) PMID:21249182; (Pharyngula:High-pec, RNA in situ) PMID:21249182
- utp20: (Pharyngula:Prim-15, RNA in situ); (Pharyngula:Prim-25, RNA in situ)
- utp4: (Pharyngula:Prim-25, RNA in situ); (Pharyngula:Prim-15, RNA in situ)
- valopa: (Adult, expression assay) PMID:26450929; (Adult, RT-PCR) PMID:18036148
- valopb: (Adult, expression assay) PMID:26450929; (Adult, RT-PCR) PMID:18036148
- vap (vascular associated protein): (Pharyngula:Prim-25, RNA in situ) PMID:15827125
- vax2: (Hatching:Long-pec, RNA in situ) PMID:19004855; (Pharyngula:Prim-5, RNA in situ) PMID:32555736
- vdra: (Adult, RT-PCR) PMID:28514663; (Adult, RT-PCR) PMID:23029160
- vdrb: (Adult, RT-PCR) PMID:28514663; (Adult, RT-PCR) PMID:23029160
- vegfaa: (Larval:Days 7-13, RT-PCR) PMID:33595613; (Pharyngula:Prim-15, RNA in situ) PMID:32576859; 1 more
- vegfab: (Larval:Days 7-13, RT-PCR) PMID:33595613; (Hatching:Long-pec, RNA in situ) PMID:17698971; 2 more
- vegfc: (Pharyngula:Prim-15, RNA in situ) PMID:32576859
- vgll4a: (Pharyngula:Prim-5, RNA in situ) PMID:29454044
- vgll4b: (Pharyngula:Prim-5, RNA in situ) PMID:29454044
- vgll4l: (Pharyngula:Prim-5, RNA in situ) PMID:29454044
- vhl: (Larval:Day 5, RT-PCR) PMID:30825427; (Pharyngula:Prim-25, RNA in situ) PMID:25347788; 3 more
- vim: (Adult, western) PMID:9860133
- vip: (Adult, RT-PCR) PMID:18757498
- vipr1b: (Adult, RT-PCR) PMID:15713535; (Adult, RT-PCR) PMID:18757498
- vipr2: (Adult, RT-PCR) PMID:18757498
- vkorc1: (Adult, RT-PCR) PMID:25792234
- vkorc1l1: (Adult, RT-PCR) PMID:25792234
- vps28: (Larval:Protruding-mouth, RNA in situ) PMID:30624971; (Pharyngula:Prim-5, RNA in situ) PMID:30624971
- vsx1: (Larval:Day 4, RT-PCR) PMID:35563172
- vsx2: (Larval:Protruding-mouth, RNA in situ) PMID:17289917; (Pharyngula:Prim-5, RNA in situ) PMID:28192799
- wars1: (Pharyngula:Prim-5, RNA in situ) PMID:35815345
- wdr12: (Pharyngula:Prim-15, RNA in situ); (Pharyngula:Prim-25, RNA in situ)
- wdr36: (Adult, RT-PCR) PMID:18469340
- wdr37: (Larval:Protruding-mouth, RNA in situ) PMID:31327510; (Pharyngula:Prim-5, RNA in situ) PMID:31327510
- wdr46: (Hatching:Long-pec, RNA in situ); (Pharyngula:Prim-15, RNA in situ); 2 more
- wdr75: (Hatching:Long-pec, RNA in situ); (Pharyngula:High-pec, RNA in situ)
- wdr81: (Adult, RT-PCR) PMID:27390838
- wfs1a: (Adult, RT-PCR) PMID:34650143
- wfs1b: (Adult, RT-PCR) PMID:34650143
- wnt10a: (Larval:Protruding-mouth, RT-PCR) PMID:29506241; (Pharyngula:Prim-5, RT-PCR) PMID:29506241; 1 more
- wnt2bb: (Hatching:Long-pec, RNA in situ) PMID:16799568
- wnt3: (Pharyngula:Prim-5, RT-PCR) PMID:29506241; (Larval:Protruding-mouth, RT-PCR) PMID:29506241; 1 more
- wnt4: (Hatching:Long-pec, RT-PCR) PMID:29506241; (Larval:Protruding-mouth, RT-PCR) PMID:29506241; 1 more
- wnt6b (wingless-type MMTV integration site family, member 6b): (Larval:Protruding-mouth, RT-PCR) PMID:29506241; (Hatching:Long-pec, RT-PCR) PMID:29506241; 1 more
- wnt7aa: (Hatching:Long-pec, RT-PCR) PMID:29506241; (Pharyngula:Prim-5, RT-PCR) PMID:29506241; 1 more
- wnt7ba (wingless-type MMTV integration site family, member 7Ba): (Juvenile:Days 30-44, RT-PCR) PMID:35372349
- wnt9b (wingless-type MMTV integration site family, member 9B): (Hatching:Long-pec, RT-PCR) PMID:29506241; (Pharyngula:Prim-5, RT-PCR) PMID:29506241; 1 more
- wrap73: (Adult, RT-PCR) PMID:33693649
- wsb1: (Adult, RT-PCR) PMID:18535746
- wt1b: (Adult, RT-PCR) PMID:16292775
- wtip: (Hatching:Long-pec, RNA in situ) PMID:23213452; (Pharyngula:Prim-5, RNA in situ) PMID:23213452; 1 more
- wu:fb16e05: (Pharyngula:Prim-25, RNA in situ)
- wu:fb17b11: (Hatching:Long-pec, RNA in situ); (Larval:Day 5, RNA in situ); 2 more
- wu:fb19a03: (Pharyngula:Prim-25, RNA in situ); (Larval:Protruding-mouth, RNA in situ); 1 more
- wu:fb39a06: (Hatching:Long-pec, RNA in situ); (Pharyngula:Prim-25, RNA in situ); 2 more
- wu:fb71f10: (Larval:Day 5, RNA in situ); (Larval:Protruding-mouth, RNA in situ)
- wu:fb74g02: (Pharyngula:Prim-25, RNA in situ); (Hatching:Long-pec, RNA in situ)
- wu:fb82f03: (Pharyngula:Prim-25, RNA in situ)
- wu:fc24e06: (Larval:Day 5, RNA in situ); (Larval:Protruding-mouth, RNA in situ); 1 more
- wu:fc51d09: (Larval:Protruding-mouth, RNA in situ); (Pharyngula:Prim-25, RNA in situ); 2 more
- wu:fc57f07: (Larval:Day 5, RNA in situ); (Pharyngula:Prim-25, RNA in situ)
- wu:fq33d10: (Larval:Protruding-mouth, RNA in situ); (Hatching:Long-pec, RNA in situ); 2 more
- wwtr1: (Pharyngula:Prim-5, RNA in situ) PMID:42207799; (Pharyngula:Prim-5, RNA in situ) PMID:26478012
- xbp1: (Juvenile:Days 30-44, RT-PCR) PMID:33049273
- xgb: (Adult, RT-PCR) PMID:21949889; (Adult, RT-PCR) PMID:27407144
- xpo4: (Pharyngula:Prim-25, RNA in situ); (Pharyngula:Prim-15, RNA in situ)
- xrcc6 (X-ray repair cross complementing 6): (Pharyngula:Prim-25, RNA in situ); (Pharyngula:Prim-15, RNA in situ)
- yap1: (Pharyngula:Prim-5, RNA in situ) PMID:42207799
- yars1: (Pharyngula:Prim-15, RNA in situ); (Pharyngula:Prim-25, RNA in situ)
- ybx1: (Adult, cDNA clone) PMID:16379021
- ywhaqb: (Adult, RT-PCR) PMID:17492136
- yy1a: (Hatching:Long-pec, RNA in situ) PMID:26924789; (Larval:Protruding-mouth, RNA in situ) PMID:26924789
- zbtb2b: (Pharyngula:Prim-15, RNA in situ); (Pharyngula:Prim-25, RNA in situ)
- zbtb4: (Hatching:Long-pec, RNA in situ) PMID:20978132
- zc3h6: (Larval:Day 4, RNA in situ) PMID:29871925
- zeb2a: (Pharyngula:Prim-25, RNA in situ); (Pharyngula:Prim-15, RNA in situ); 2 more
- zfp36l1a: (Hatching:Long-pec, RNA in situ); (Pharyngula:Prim-25, RNA in situ); 2 more
- zfyve26: (Adult, RT-PCR) PMID:22801083
- zgc:110286: (Larval:Protruding-mouth, RNA in situ) PMID:23000284
- zgc:112052: (Pharyngula:Prim-5, RNA in situ) PMID:33425903
- zgc:113054: (Pharyngula:Prim-25, RNA in situ); (Pharyngula:Prim-15, RNA in situ)
- znf365: (Adult, western) PMID:29042450; (Adult, RT-PCR) PMID:29042450
- znf503 (zinc finger protein 503): (Pharyngula:Prim-5, RNA in situ) PMID:21555593
- znf687a: (Adult, RT-PCR) PMID:26849110
- znf687b: (Adult, RT-PCR) PMID:26849110
- znf76: (Pharyngula:Prim-5, RNA in situ) PMID:30834156
- zranb2 (zinc finger, RAN-binding domain containing 2): (Adult, RT-PCR) PMID:26740623
